Gene list: ATPase activity, coupled to transmembrane movement of ions, rotational mechanism (GO:0044769)
Species: Danio rerio
Database: FishEnrichr library GO Molecular Function 2018
Set type: genes annotated to a Gene Ontology molecular function

Genes (23):
atp5mc1 atp6v0d1 atp6v0cb atp5pd atp5mc3a atp5mc3b atp6v0a2a atp6v1c2 atp6v0ca atp6v1aa atp5mg atp5f1d atp6v1c1b atp6v0a1b atp6v0a1a tcirg1a tcirg1b atp6v0b atp6v1ab atp6v0a2b atp6v1c1a si:ch73-173p19 atp5pb
